Organism: Sus scrofa
Source: Gene Ontology annotations
Aspect: biological process
Evidence codes: IBA biological aspect of ancestor; IEA electronic annotation

Genes annotated directly (1):
- LACC1 (laccase domain containing 1): involved in, IBA; IEA

Further genes annotated to more specific terms (44):
OGT, NUPR1, ATP5IF1, HDAC4, FBP1, INS, SRC, PRKAA1, PRXL2C, PRKAG1, SLC2A6, SIRT6, ZBTB7A, EP300, HIF1A, TREM2, P2RX7, PPP2CA, NCOR1, PRKAG3, ME1, FIS1, BEND3, PSEN1, MLXIPL,
ACTN3, FLCN, TIGAR, PID1, SPHK2, ANTKMT, PARP1, FGD4, JMJD8, APP, TRIM63, CBFA2T3, DNAJC30, UCHL1, TSPO, PPARA, VCP, ATPSCKMT, PFKFB1

GO term: regulation of purine nucleotide metabolic process
Any process that modulates the frequency, rate or extent of purine nucleotide metabolic process.
Identifier: GO:1900542
Synonyms: regulation of purine nucleotide metabolism
Parent terms: is a regulation of nucleotide metabolic process
Regulates: regulates purine nucleotide metabolic process
Child terms with annotated genes: regulation of purine nucleotide catabolic process (30); regulation of purine nucleotide biosynthetic process (9); negative regulation of purine nucleotide metabolic process (17); positive regulation of purine nucleotide metabolic process (13); regulation of NADP metabolic process (2); regulation of ATP metabolic process (43)
